Organism: Mus musculus
Source: Mouse Genome Informatics, Mammalian Phenotype annotations of single-gene genotypes

Genes whose perturbation gives this phenotype (16):
- Amer1 (APC membrane recruitment 1): Amer1<tm1.2Nbar>/Y PMID:21571217
- Ccn3 (cellular communication network factor 3): Ccn3<tm1Cabo>/Ccn3<+> PMID:18289368; Ccn3<tm1Cabo>/Ccn3<tm1Cabo> PMID:18289368
- Col18a1 (collagen, type XVIII, alpha 1): Col18a1<tm1Hms>/Col18a1<tm1Hms> PMID:15254016
- Cxxc5 (CXXC finger 5): Cxxc5<tm1Kych>/Cxxc5<tm1Kych> PMID:25633194
- Dnah5 (dynein, axonemal, heavy chain 5): Dnah5<Tg1Htz>/Dnah5<Tg1Htz> PMID:11912187
- Fbn1 (fibrillin 1): Fbn1<Tsk>/Fbn1<+> PMID:176891
- Gldc (glycine decarboxylase): Gldc<Gt(EUCG0001d02)Hmgu>/Gldc<Gt(EUCG0001d02)Hmgu> PMID:25736695
- Gli3 (GLI-Kruppel family member GLI3): Gli3<tm1Urt>/Gli3<tm1Urt> PMID:11978771
- Hydin (HYDIN, axonemal central pair apparatus protein): Hydin<hy3>/Hydin<hy3>
- Jam3 (junction adhesion molecule 3): Jam3<tm1Rha>/Jam3<tm1Rha> PMID:23029139
- Kptn (kaptin): Kptn<tm1a(EUCOMM)Wtsi>/Kptn<tm1a(EUCOMM)Wtsi> PMID:37437211
- L1cam (L1 cell adhesion molecule): L1cam<tm1(tTA)Msch>/Y PMID:11164829; L1cam<tm1Mtei>/Y PMID:11164829
- Plcb1 (phospholipase C, beta 1): Plcb1<Tg(LGB)56Mbal>/Plcb1<Tg(LGB)56Mbal> PMID:15474310
- Rsph9 (radial spoke head 9 homolog (Chlamydomonas)): Rsph9<em1Jwji>/Rsph9<em1Jwji> PMID:32709945
- Slx4 (SLX4 structure-specific endonuclease subunit): Slx4<tm1a(EUCOMM)Wtsi>/Slx4<tm1a(EUCOMM)Wtsi> PMID:21240276
- Stra6 (stimulated by retinoic acid gene 6): Stra6<tm1Jvli>/Stra6<tm1Jvli> PMID:24852372

Phenotype: enlarged cranium
increased size of the cranium
Identifier: MP:0000439
Synonyms: increased cranium size
Parent terms: is a abnormal cranium size
